progressive familial intrahepatic cholestasis 5
Xenopus tropicalis, Alliance of Genome Resources disease annotations

A progressive familial intrahepatic cholestasis characterized by autosomal recessive inheritance of intralobular cholestasis with onset in the neonatal period that has material basis in mutation in the NR1H4 gene on chromosome 12q.

Identifier: DOID:0070225
Synonyms: NR1H4 deficiency; NR1H4-RELATED CONDITION; PFIC5
Parent terms: is a autosomal recessive disease; is a progressive familial intrahepatic cholestasis
Evidence codes: IEA electronic annotation

Associated genes (1):
- nr1h4 (nuclear receptor subfamily 1 group H member 4): implicated via orthology, IEA based on NR1H4 (Hsa)
